# energy derivation by oxidation of organic compounds

Organism: Homo sapiens
Source: Gene Ontology annotations
Aspect: biological process
Evidence codes: NAS non-traceable author statement; TAS traceable author statement

The chemical reactions and pathways by which a cell derives energy from organic compounds; results in the oxidation of the compounds from which energy is released.

Genes annotated directly (2):
- ACADVL (acyl-CoA dehydrogenase very long chain): involved in, TAS PMID:7479827
- ACSM1 (acyl-CoA synthetase medium chain family member 1): involved in, NAS PMID:11470804

Further genes annotated to more specific terms (251):
ACADM, ACO2, ADGRF5, ADPGK, ADRB3, ADSL, AGL, AIFM2, AKR1E2, ALDOA, ALDOB, ALDOC, ATG12, ATG2A, ATG2B, ATG3, ATP5F1A, ATP5F1B, ATP5F1C, ATP5F1D, ATP5F1E, ATP5F1EP2, ATP5ME, ATP5MF, ATP5MG,
ATP5MGL, ATP5PB, ATP5PD, ATP5PF, ATP5PO, BLOC1S1, BPGM, C2orf69, CHCHD5, COQ10A, COQ10B, COX4I1, COX4I2, COX5A, COX5B, COX6A1, COX6A2, COX6B1, COX6B2, COX6C, COX7A1, COX7A2, COX7A2L, COX7A2P2, COX7B,
COX7B2, COX7C, COX8A, COX8C, COXFA4, CS, CSKMT, CYC1, CYCS, DGUOK, DLAT, DLD, DLST, ENO1, ENO2, ENO3, ENO4, EPM2A, ETFA, ETFB, ETFDH, FH, FOXK1, FOXK2, G6PC1,
GAA, GABARAPL1, GAPDH, GAPDHS, GBE1, GCK, GFPT1, GFPT2, GPI, GSK3B, GYG1, GYG2, GYS1, GYS2, HCCS, HK1, HK2, HK3, HKDC1, IDH1, IDH2, IDH3A, IDH3B, IDH3G, KGD4,
L2HGDH, LDHA, LDHAL6A, LDHAL6B, LDHB, LDHC, LEP, LEPR, LYRM7, MDH1, MDH1B, MDH2, MFN2, MIMS2, MRAP2, MT-ATP6, MT-ATP8, MT-CO1, MT-CO2, MT-CO3, MT-CYB, MT-ND1, MT-ND2, MT-ND3, MT-ND4,
MT-ND4L, MT-ND5, MT-ND6, MTFR1, MTFR1L, MTFR2, MTLN, NDUFA1, NDUFA10, NDUFA11, NDUFA12, NDUFA13, NDUFA2, NDUFA3, NDUFA5, NDUFA6, NDUFA7, NDUFA8, NDUFA9, NDUFAB1, NDUFAF1, NDUFB1, NDUFB10, NDUFB11, NDUFB2,
NDUFB3, NDUFB4, NDUFB5, NDUFB6, NDUFB7, NDUFB8, NDUFB9, NDUFC1, NDUFC2, NDUFC2-KCTD14, NDUFS1, NDUFS2, NDUFS3, NDUFS4, NDUFS5, NDUFS6, NDUFS7, NDUFS8, NDUFV1, NDUFV2, NDUFV3, NHLRC1, NIT2, NNT, NR1D1,
NR4A3, OGDH, OGDHL, OXA1L, PDHA1, PDHA2, PDHB, PDHX, PER2, PFKFB1, PFKFB2, PFKFB3, PFKFB4, PFKL, PFKM, PFKP, PGAM1, PGAM2, PGAM4, PGK1, PGK2, PGM1, PGM2, PHKA1, PHKA2,
PHKB, PHKG1, PHKG2, PID1, PINK1, PKLR, PKM, PLEC, PPARGC1A, PPP1R3C, PRKAG2, PYGB, PYGL, PYGM, RB1CC1, SDHA, SDHAF2, SDHAF4, SDHB, SDHC, SDHD, SIRT3, SLC25A13, SLC25A14, SLC25A51,
STBD1, STOML2, SUCLA2, SUCLG1, SUCLG2, SURF1, TPI1, UCN, UCP2, UGP2, UQCC3, UQCR10, UQCR11, UQCRB, UQCRC1, UQCRC2, UQCRFS1, UQCRFS1P1, UQCRH, UQCRHL, UQCRQ, VPS54, WDR45, WDR45B, WIPI1,
WIPI2

Identifier: GO:0015980
Synonyms: chemoorganotrophy
Parent terms: is a generation of precursor metabolites and energy
Child terms with annotated genes: energy reserve metabolic process (47); fermentation (5); cellular respiration (201)
